# WDR59

Organism: Homo sapiens
Source: miEAA, miRTarBase mature

microRNAs (24):
hsa-miR-1305, hsa-miR-130b-5p, hsa-miR-138-2-3p, hsa-miR-17-3p, hsa-miR-335-3p, hsa-miR-335-5p, hsa-miR-3671, hsa-miR-4258, hsa-miR-4482-3p, hsa-miR-4707-3p, hsa-miR-4735-5p, hsa-miR-4753-3p, hsa-miR-4768-5p, hsa-miR-4775, hsa-miR-590-3p, hsa-miR-607, hsa-miR-6789-3p, hsa-miR-6809-3p, hsa-miR-6817-3p, hsa-miR-6833-3p, hsa-miR-6872-3p, hsa-miR-6873-3p, hsa-miR-7110-3p, hsa-miR-7159-3p
